# ZNF792 (zinc finger protein 792)

Organism: Homo sapiens
Source: ChEA3 tissue library, adipose
Content: genes co-expressed with the factor in samples of this tissue

Co-expressed genes (300):
TNRC18P1, HFM1, RP11-176H8.3, CTC-338M12.13, RLIMP2, RP1-159M24.1, RPL37P23, RPL14P3, RP11-386M24.4, EFHC2, RP11-244J10.1, PPDPFL, GCOM1, DPY19L1P2, RP11-73B2.6, A2ML1, AC006014.8, RP11-402K9.1, SHISA7, HEY2, ABC13-48559800H2.1, NEURL1, TIPIN, FTH1P20, CHST6,
RP11-475C16.1, ZNF71, DPF1, PTGDR, PIPSL, DUOX1, HSP90AB3P, GS1-114I9.3, KLHL4, CEACAM3, ASTE1, BATF2, NRBF2P3, TMEM17, ZFP2, CFHR1, CH507-9B2.9, MACROD2, HERC2P4, RGPD8, TPM3P9, TRIML2, CYP4F11, ZNF566, CHRNA7,
RASSF9, RP13-104F24.3, CRACR2A, NEDD8-MDP1, EEF1AKMT3, RP11-452N17.1, AC093616.4, SFMBT2, ADCY10P1, POLR2J4, DMC1, ZNF253, ATXN7L2, RPS23P8, TTC39A, RYR3, RABEPK, EEF1A1P6, LA16C-306E5.2, FAM149A, SETDB2, TMEM186, WDR20, CBL, ZNF44,
SFXN2, ZFP30, CCDC152, ANAPC10, TBC1D10C, CHST15, SPATA6, NPM1P14, TESPA1, CRADD, LRRC37A16P, TUBB2BP1, ZNF419, CARD16, THEM4, SIX3, UBR2, FN3K, LINC02210, TIMM8A, HECTD2, MCM8, MTMR3, TIFA, ZNF385D,
ANKEF1, ZCCHC8, CMC1, EPM2A, RAB11FIP1P1, ARG2, MICU3, TRMT6, CLDN18, TOR4A, GOLPH3L, TBC1D5, MCOLN3, TMTC4, ZNF561, NME7, BMPR1A, USP16, LL22NC03-80A10.6, ALKBH2, INTS10, PGF, SIRT5, FRMD3, CRNKL1,
FAM53C, ZCCHC9, GCA, DNAJC18, DCAF12, RBM38, TMCC3, CEP89, ZNF345, PHETA1, RAB11FIP4, RNF144B, RNASEK-C17orf49, LCMT1, ZNF844, DNM1, RLF, SLC45A4, CDCA3, ANGEL1, BCORL1, RPS7P4, PPOX, NAA35, ZNF318,
THADA, PPM1F, GABPB1, FBXW2, TAB3, HES7, HCST, DPPA4, ANKMY2, LGALSL, RHBDD1, TRIM25, SLC4A1, RUBCN, EEIG2, DGKH, SHQ1, ZNF766, RP11-507K12.1, PAAF1, C17orf58, VCF1, VPS36, HS3ST1, ZNF430,
POLR1F, LMLN, TM2D1, TRIM14, TBXAS1, IPO11, SLC49A4, AC004386.4, CDK5RAP1, ZNF382, CMTM7, RP11-154D6.2, KNOP1, RP11-705C15.2, GFRA1, MLYCD, BKGD, UEVLD, KIF13B, NFXL1, KAT14, CHD8, CDK8, SLITRK2, MARCHF8,
MAD1L1, TAPBPL, NOL8, ZNF444, CTCF, H3C8, IFT122, CLCN6, JRK, CH17-5A7.1, ADAMTS18, RABGAP1L, CDC23, NEDD4L, KMT5B, ZNF471, BMP6, RPL36A-HNRNPH2, CERS5, YTHDF1, TGFBRAP1, RCOR3, AP5B1, CARD10, TBL1X,
ING1, FAUP1, TTBK2, KDM3A, FGD4, ZNF280D, FRY, NEMF, PEX3, GALE, USP30, WBP1L, YJU2B, NFATC2IP, CREB5, PIK3R4, TAF12, TMEM38B, ZNF592, TLK2, SENP7, UNKL, U2SURP, C1QTNF6, AVEN,
TK2, CYTH2, SMC6, UVRAG, EMILIN2, FDX1, CPEB2, HNRNPUL2-BSCL2, ANKRD33B, GIMAP1, ZBTB37, CCDC9, SLC25A37, KLHL36, SLC12A9, NCOA2, SYNJ2BP, SNX11, SPIRE1, WIPF2, NPIPB4, RAB22A, RP11-111M22.2, MTSS1, PIK3CD,
MTMR9, ZFY, VAMP4, SNRK, NOL11, ZNF217, ZMYM4, CREB1, EHHADH, PRKRIP1, RGMA, FKBP15, STARD10, HERC2P9, TMEM203, SLC37A4, CEP250, CRYBG3, ZNF740, SYNE3, NABP2, ATAD3C, EXOC2, POLR2H, EBF1
